regulation of mast cell apoptotic process
Homo sapiens, Gene Ontology annotations

Any process that modulates the frequency, rate, or extent of mast cell apoptotic process.

Identifier: GO:0033025
Parent terms: is a regulation of immune system process; is a regulation of myeloid cell apoptotic process; is a regulation of leukocyte apoptotic process
Regulates: regulates mast cell apoptotic process
Aspect: biological process
Evidence codes: IEA electronic annotation; ISS sequence or structural similarity

Genes annotated directly (1):
- ADAM17 (ADAM metallopeptidase domain 17): involved in, IEA; ISS PMID:10433800
